Other disorders of bone and cartilage
Homo sapiens, Enrichr library PheWeb 2019

Set type: genes mapped to variants associated with a trait
Resource: http://pheweb.sph.umich.edu/

Genes (14):
- AGTR2 (angiotensin II receptor type 2)
- CRYL1 (crystallin lambda 1)
- DDIT4L (DNA damage inducible transcript 4 like)
- FLJ27365
- GXYLT1 (glucoside xylosyltransferase 1)
- KLF4 (KLF transcription factor 4)
- NKX2-5 (NK2 homeobox 5)
- PPP5D1P (PPP5 tetratricopeptide repeat domain containing 1, pseudogene)
- RBFOX1 (RNA binding fox-1 homolog 1)
- SLC35F3 (solute carrier family 35 member F3)
- TNIK (TRAF2 and NCK interacting kinase)
- TP63 (tumor protein p63)
- WLS (Wnt ligand secretion mediator)
- ZPLD1 (zona pellucida like domain containing 1)
